# negative regulation of intracellular signal transduction (GO:1902532)

Organism: Caenorhabditis elegans
Source: WormEnrichr library Coexpression Predicted GO Biological Process 2018
Set type: genes predicted for the term from their co-expression with genes already linked to it

Genes (200):
unc-31 B0198.3 sbt-1 syd-1 egl-2 sulp-1 pac-1 dop-6 gpa-7 unc-43 gbb-1 tag-180 lgc-57 egl-10 ceh-18 lgc-46 amt-3 daf-5 saeg-1 cccp-1 lgc-58 slo-2 zoo-1 gar-1 mec-9
eat-4 daf-7 F21D12.3 tmc-1 cpna-5 rga-6 kcnl-2 mec-1 rab-3 cha-1 frm-3 mec-4 klu-1 unc-18 twk-17 acy-2 aat-5 gcy-28 eat-6 nca-2 slo-1 klu-2 pde-1 ubc-17 dop-2
daf-37 egl-19 mapk-15 gcy-32 unc-80 unc-44 gcy-22 snet-1 tyra-3 cab-1 glr-1 ckr-2 mgl-2 zfh-2 npr-3 che-12 unc-53 mgl-3 scd-2 tax-6 zfp-1 ptl-1 dop-1 daf-4 nlp-14
nhr-6 rbc-1 che-3 twk-43 unc-7 dyn-1 ccb-1 npr-18 dgk-1 ida-1 sol-1 lgc-4 tpa-1 tbc-16 gar-2 ptp-3 daf-2 osm-1 F54C9.7 abts-3 gbb-2 unc-26 ncx-4 inpp-1 marc-5
par-1 glr-5 mca-3 pde-4 unc-49 F10E7.9 npr-16 acy-1 jac-1 flp-9 snn-1 nmr-1 dyc-1 mec-18 pdfr-1 unc-9 lin-59 acr-12 unc-79 cca-1 unc-104 snt-5 unc-11 trp-2 sma-9
cmk-1 kin-1 unc-73 pde-3 unc-10 bug-1 gpcp-1 lgc-38 exc-7 madd-4 gcy-18 cal-4 tbc-18 dop-5 syg-1 unc-41 flp-1 plx-2 cdka-1 egl-8 npr-28 egl-36 ckk-1 gnrr-4 tub-2
kcc-2 unc-36 plc-1 lin-2 lin-14 lad-2 unc-58 unc-16 clip-1 trk-1 hif-1 rbf-1 jnk-1 dlk-1 qui-1 dop-3 egl-21 lgc-56 cfi-1 unc-14 glc-3 cho-1 unc-2 tbc-17 pkc-1
ser-3 unc-25 unc-77 rimb-1 dkf-2 tbc-8 jph-1 aex-3 tom-1 olrn-1 M03C11.1 pde-6 lgc-39 camt-1 grk-2 mef-2 unc-103 gcy-8 unc-13 hda-4 snt-4 trp-1 lron-14 sad-1 twk-39
